C6orf136 (Homo sapiens): relations recorded in curated interaction databases

C6orf136 interacts with CSNK2B (IntAct/BioGRID) [PMID 21900206]; KIAA0232 (BioGRID) [PMID 33961781]; KIF21A (IntAct/BioGRID) [PMID 26496610]; MAP1S (BioGRID) [PMID 33961781]; MPZL1 (BioGRID) [PMID 33961781]; PLK1 (IntAct/BioGRID) [PMID 21900206]; RIGI (BioGRID) [PMID 32513696]; RNF126 (BioGRID) [PMID 33961781].